Focal adhesion
Gallus gallus, miEAA, KEGG mature

microRNAs (8):
gga-miR-124a-3p gga-miR-221-3p gga-miR-16-5p gga-miR-217-5p gga-miR-1467-5p gga-miR-130a-3p gga-miR-1697 gga-miR-1623
